GO term: monoatomic ion transmembrane transport
Species: Dictyostelium discoideum
Database: Gene Ontology annotations
Description: A process in which a monoatomic ion is transported across a membrane. Monatomic ions (also called simple ions) are ions consisting of exactly one atom.
Identifier: GO:0034220
Synonyms: ion membrane transport; transmembrane ion transport
Parent terms: is a monoatomic ion transport; is a transmembrane transport
Child terms with annotated genes: establishment or maintenance of transmembrane electrochemical gradient (1); monoatomic cation transmembrane transport (128); monoatomic anion transmembrane transport (10)
Aspect: biological process
Evidence codes: IEA electronic annotation

Genes annotated directly: involved in, IEA (6):
- DDB_G0277253 (MS ion channel domain-containing protein)
- DDB_G0282801 (involucrin repeat-containing protein)
- DDB_G0284893 (hypothetical protein)
- DDB_G0289105 (two-pore calcium channel protein 2)
- sfxn (tricarboxylate carrier family protein)
- vatF (vacuolar H+ ATPase F subunit)

Further genes annotated to more specific terms (135):
DDB_G0275815, ndufv1, DDB_G0287825, zntA, atp6, DDB_G0289715, DDB_G0291384, cxgE, nad2, DDB_G0290253, DDB_G0281877, DDB_G0283629, clcE, atp1, nhe1, DDB_G0268074, DDB_G0292412, mcfE, DDB_G0284849, nad5, patA, patB, nad9, p2xC, DDB_G0272220,
cxgS, DDB_G0284955, DDB_G0275813, DDB_G0279065, DDB_G0270104, DDB_G0289473, DDB_G0284605, DDB_G0278047, vatD-1, DDB_G0285545, DDB_G0273091, potA, vatE, DDB_G0273235, orfR1062, mcfF, DDB_G0278675, DDB_G0275169, DDB_G0267924, zntD, vatC, DDB_G0269220, ndufv2, p2xB, mcfU,
DDB_G0286043, CAX1, DDB_G0287959, DDB_G0292830, DDB_G0291141, DDB_G0282971, DDB_G0282067, DDB_G0290313, clcB, vatM, nad4, p2xA, clcD, DDB_G0281489, nad1, iplA, clcF, cox3, cox1/2, DDB_G0274331, DDB_G0286429, atp9, ndufs8, DDB_G0268360, DDB_G0289985,
cyc1, DDB_G0273809, DDB_G0269332, porA, nad6, DDB_G0281643, atp5b, DDB_G0279183, nad3, DDB_G0274141, DDB_G0269864, DDB_G0273675, DDB_G0270160, DDB_G0289707, DDB_G0285587, ucr, cxdA, DDB_G0271672, p80, DDB_G0278609, DDB_G0272999, DDB_G0277181, zntB, vatA, ionA,
DDB_G0270186, DDB_G0275377, DDB_G0285541, DDB_G0292478, p2xD, DDB_G0275951, vatD-2, DDB_G0276663, ndufs7, DDB_G0286639, DDB_G0287617, vatB, DDB_G0268810, clcA, vatP, vatH, DDB_G0291275, atp7a, nramp1, nad7, nad4L, DDB_G0277971, cytB, p2xE, kcnma1,
DDB_G0269046, DDB_G0281921, ndufs4, nad11, plc, DDB_G0269590, zntC, DDB_G0288055, mmgt, clcC
